ASKL
Caenorhabditis elegans, WormBase anatomy annotations

one member of Amphid neurons, single ciliated endings, probably chemo-sensory; project into ring via commissure from ventral ganglion, make diverse synaptic connections in ring neuropil

Identifier: WBbt:0003884
Parent terms: is a lateral ganglion left neuron; is a ASK; is a head neuron; is a embryonic cell; part of amphid left sensillum
Child terms with annotated genes: amphid process (5)

Genes expressed here (131):
- ahr-1 (Aryl hydrocarbon receptor protein 1): WBPaper00013450
- arr-1 (Beta-arrestin arr-1): WBPaper00025173
- arrd-17 (Arrestin domain-containing protein 17): WBPaper00040739
- arrd-4 (Arrestin C-terminal-like domain-containing protein): WBPaper00060815; WBPaper00024994 | enriched, WBPaper00061340; WBPaper00065841
- asna-1 (ATPase asna-1): WBPaper00029101
- bra-1 (MYND-type domain-containing protein): WBPaper00004784
- C33A12.4 (TFIP11): WBPaper00024994 | enriched, WBPaper00061340; WBPaper00065841
- C39D10.5 ('chromo' domain containing protein): WBPaper00035424 | enriched, WBPaper00065841
- cam-1 (Tyrosine-protein kinase receptor cam-1): WBPaper00003851
- ceh-13 (Homeobox protein ceh-13): WBPaper00041920
- che-3 (Cytoplasmic dynein 2 heavy chain 1): WBPaper00004136 | enriched, WBPaper00065841
- ckr-1 (G-protein coupled receptors family 1 profile domain-containing protein): WBPaper00062141
- cng-2 (Cyclic nucleotide-binding domain-containing protein): WBPaper00043992 | enriched, WBPaper00061340; WBPaper00065841
- cnx-1 (Calnexin): WBPaper00026928
- dac-1 (Dachshund homolog dac-1): WBPaper00024671 | enriched, WBPaper00065841
- daf-11 (Receptor-type guanylate cyclase daf-11;guanylate cyclase): WBPaper00003992; WBPaper00059441 | enriched, WBPaper00065841
- daf-22 (Non-specific lipid-transfer protein-like 2): WBPaper00052972
- daf-25 (Dauer abnormal formation protein 25): WBPaper00037836
- daf-28 (uncharacterized protein): WBPaper00052972
- daf-37 (G-protein coupled receptor daf-37): WBPaper00041157
- daf-38 (G-protein coupled receptor daf-38): WBPaper00041157 | enriched, WBPaper00061340
- dop-3 (Dopamine receptor 3): WBPaper00035993
- dpy-14 (Nematode cuticle collagen N-terminal domain-containing protein): WBPaper00027121
- dyf-2 (WD repeat-containing protein dyf-2): WBPaper00028470
- dyf-3 (Clusterin-associated protein 1 homolog): WBPaper00024960 | enriched, WBPaper00061340
- eat-4 (Major facilitator superfamily (MFS) profile domain-containing protein;putative vesicular glutamate transporter eat-4): WBPaper00003349; WBPaper00044482; WBPaper00060815
- efn-2 (Ephrin RBD domain-containing protein): WBPaper00044067
- egl-4 (cGMP-dependent protein kinase;cGMP-dependent protein kinase egl-4): WBPaper00005774
- elpc-1 (Elongator complex protein 1): WBPaper00034713
- elpc-3 (Elongator complex protein 3): WBPaper00034713
- eri-6 (Enhanced RNAI (RNA interference)): WBPaper00032178 | enriched, WBPaper00061340
- eri-7 (Enhanced RNAI (RNA interference)): WBPaper00032178
- exc-7 (RRM domain-containing protein): WBPaper00058767
- flp-13 (SPSAVPLIRF-amide): WBPaper00024197 | enriched, WBPaper00065841
- flp-21 (GLGPRPLRF-amide): WBPaper00033058; WBPaper00050713
- frpr-3 (G-protein coupled receptors family 1 profile domain-containing protein): WBPaper00055102
- gcy-27 (Receptor-type guanylate cyclase gcy-27): WBPaper00027174; WBPaper00060815
- glp-1 (glp-1/Notch intracellular domain): WBPaper00041920
- gpa-11 (Guanine nucleotide-binding protein alpha-11 subunit): enriched, WBPaper00065841 | uncertain, WBPaper00060815
- gpa-14 (Guanine nucleotide-binding protein alpha-14 subunit): WBPaper00003465 | enriched, WBPaper00061340
- gpa-15 (Guanine nucleotide-binding protein alpha-15 subunit): WBPaper00003465 | enriched, WBPaper00065841
- gpa-3 (Guanine nucleotide-binding protein alpha-3 subunit): WBPaper00002707; WBPaper00060815 | enriched, WBPaper00065841
- hlh-29 (BHLH domain-containing protein): WBPaper00029063
- ida-1 (Receptor-type tyrosine-protein phosphatase-like ida-1): WBPaper00004433 | enriched, WBPaper00061340
- ift-81 (Intraflagellar transport protein 81 homolog): WBPaper00030726 | enriched, WBPaper00061340; WBPaper00065841
- ins-22 (putative insulin-like peptide alpha-type 2): WBPaper00035424
- ins-35 (INSulin related): WBPaper00061409
- ins-39 (INSulin related): WBPaper00066807
- ins-5 (Putative insulin-like peptide beta-type 6): WBPaper00045617
- ins-7 (Insulin-like peptide 7;putative insulin-like peptide beta-type 4): WBPaper00041975
- inx-18 (Innexin): WBPaper00034741
- inx-19 (Innexin-19): WBPaper00029404; WBPaper00041675
- kin-29 (Serine/threonine-protein kinase kin-29): WBPaper00005098
- kqt-2 (Ion transport domain-containing protein): WBPaper00056217
- kvs-1 (BTB domain-containing protein): WBPaper00005801
- lin-29 (C2H2-type domain-containing protein;Zinc finger transcription factor lin-29): WBPaper00055982
- lin-41 (Protein lin-41): WBPaper00061922
- lite-1 (High-energy light unresponsive protein 1): WBPaper00046411 | enriched, WBPaper00065841
- maph-9 (Protein maph-9): WBPaper00024994 | enriched, WBPaper00061340; WBPaper00065841
- mapk-15 (Mitogen-activated protein kinase 15): WBPaper00051560; WBPaper00053550 | enriched, WBPaper00061340
- mir-124 (ncRNA): WBPaper00035973
- mks-5 (Protein fantom): WBPaper00039789 | enriched, WBPaper00061340
- mls-2 (Homeobox protein mls-2): WBPaper00031565; WBPaper00060123 | enriched, WBPaper00061340; WBPaper00065841
- myrf-1 (Myelin regulatory factor homolog 1, N-terminal): WBPaper00040293
- nlp-10 (Neuropeptide-Like Protein): WBPaper00004975
- nlp-14 (Neuropeptide-Like Protein): WBPaper00004975; WBPaper00042229
- nlp-3 (Neuropeptide-Like Protein): WBPaper00056096
- nlp-57 (Neuropeptide-Like Protein): WBPaper00035424
- nlp-8 (SFDRMGGTEFGLM): WBPaper00004975 | enriched, WBPaper00061340
- nmgp-1 (Neuronal Membrane GlycoProtein): WBPaper00062210
- npr-11 (Putative neuropeptide Y receptor 11): WBPaper00059878
- npr-5 (G-protein coupled receptors family 1 profile domain-containing protein): WBPaper00033064
- odr-1 (guanylate cyclase): WBPaper00060815 | enriched, WBPaper00065841
- odr-4 (Odorant response abnormal protein 4): WBPaper00003063; WBPaper00044965 | enriched, WBPaper00061340
- odr-8 (Ufm1-specific protease): WBPaper00044965 | enriched, WBPaper00061340
- osm-3 (Osmotic avoidance abnormal protein 3): WBPaper00002154 | enriched, WBPaper00061340; WBPaper00065841
- osm-6 (Intraflagellar transport protein 52 C-terminal domain-containing protein): WBPaper00002980 | enriched, WBPaper00061340
- osm-9 (Ion transport domain-containing protein): WBPaper00002930
- pdf-1 (Pigment dispersing factor homolog pdf-1): WBPaper00035124 | uncertain, WBPaper00041718
- peli-1 (Protein pellino): WBPaper00040183
- pkc-2 (Protein kinase C;Protein kinase C-like 2): WBPaper00051513
- pnc-1 (nicotinamidase): WBPaper00035288; WBPaper00045161 | enriched, WBPaper00061340
- rgs-3 (RGS domain-containing protein;Regulator of G-protein signaling rgs-3): WBPaper00028963 | enriched, WBPaper00061340; WBPaper00065841
- sax-7 (Fibronectin type-III domain-containing protein;Neuroglian): WBPaper00055062
- selt-1.1 (Thioredoxin reductase-like selenoprotein T homolog selt-1.1): WBPaper00051003
- sgk-1 (Serine/threonine-protein kinase sgk-1): WBPaper00013413
- skr-12 (Skp1-related protein): uncertain, WBPaper00053550
- snet-1 (Protein snet-1): WBPaper00037677 | enriched, WBPaper00065841
- snf-5 (Sodium-dependent transporter snf-5): WBPaper00042235
- sod-5 (Superoxide dismutase): WBPaper00032404
- sox-3 (Transcription factor sox-3): WBPaper00047042
- sra-12 (Serpentine receptor class alpha-12): WBPaper00060815
- sra-7 (Serpentine receptor class alpha-7): WBPaper00002314 | enriched, WBPaper00061340; WBPaper00065841
- sra-9 (Serpentine receptor class alpha-9): WBPaper00002314; WBPaper00050713
- srb-13 (Serpentine receptor class beta-13): WBPaper00051449 | enriched, WBPaper00061340
- srb-16 (Serpentine receptor class beta-16): WBPaper00051449
- srb-6 (Serpentine receptor class beta-6): WBPaper00060815
- srbc-64 (Serpentine Receptor, class BC (Class B-like)): WBPaper00035254; WBPaper00042256; WBPaper00044991 | enriched, WBPaper00065841
- srbc-66 (Serpentine Receptor, class BC (Class B-like)): WBPaper00035254; WBPaper00053872 | enriched, WBPaper00065841
- srd-23 (Serpentine Receptor, class D (Delta)): WBPaper00044991
- srd-36 (Serpentine Receptor, class D (Delta)): WBPaper00053510 | enriched, WBPaper00061340; WBPaper00065841
- srg-2 (Serpentine receptor class gamma-2): WBPaper00002314 | enriched, WBPaper00061340; WBPaper00065841
- srg-4 (Serpentine receptor class gamma-4): WBPaper00053510 | enriched, WBPaper00061340; WBPaper00065841
- srg-41 (Serpentine receptor class gamma): WBPaper00035424
- srg-8 (Serpentine receptor class gamma-8): WBPaper00002314
- srg-9 (Serpentine receptor class gamma-9): WBPaper00053510 | enriched, WBPaper00061340; WBPaper00065841
- srh-241 (Serpentine Receptor, class H): WBPaper00053510 | enriched, WBPaper00061340; WBPaper00065841
- srh-56 (Serpentine Receptor, class H): WBPaper00059584
- srj-5 (Serpentine Receptor, class J): uncertain, WBPaper00053510
- srz-24 (Serpentine Receptor, class Z): uncertain, WBPaper00053510
- tax-2 (Cyclic nucleotide-binding domain-containing protein): WBPaper00002584 | enriched, WBPaper00061340
- tax-4 (Cyclic nucleotide-gated channel): WBPaper00002585
- tax-6 (Serine/threonine-protein phosphatase 2B catalytic subunit): WBPaper00005148
- tbb-4 (Tubulin beta-4 chain): WBPaper00036195
- trak-1 (HAP1 N-terminal domain-containing protein): WBPaper00031987
- trpa-1 (Ion transport domain-containing protein;Transient receptor potential cation channel subfamily A member 1 homolog): WBPaper00029313
- ttbk-3 (non-specific serine/threonine protein kinase): WBPaper00049337
- ttbk-6 (Inactive tau-tubulin kinase ttbk-6): WBPaper00049337
- ttx-3 (LIM/homeobox protein ttx-3): WBPaper00044605; WBPaper00060123 | enriched, WBPaper00061340; WBPaper00065841
- ttx-7 (Inositol monophosphatase ttx-7): WBPaper00028886
- tub-1 (Tubby protein homolog 1): WBPaper00026699 | enriched, WBPaper00065841
- tyra-3 (G-protein coupled receptors family 1 profile domain-containing protein): WBPaper00038234
- ubh-1 (Ubiquitin carboxyl-terminal hydrolase): WBPaper00060977
- ubh-2 (Ubiquitin carboxyl-terminal hydrolase): WBPaper00060977
- ubh-3 (Ubiquitin carboxyl-terminal hydrolase): WBPaper00060977
- unc-103 (Cyclic nucleotide-binding domain-containing protein;Potassium voltage-gated channel unc-103): WBPaper00005799
- unc-36 (Voltage-dependent calcium channel unc-36): WBPaper00027747
- unc-8 (Degenerin unc-8): WBPaper00060815
- wrk-1 (Ig-like domain-containing protein): WBPaper00033047
- zig-4 (Zwei Ig domain protein zig-4): WBPaper00005064 | enriched, WBPaper00065841
- zig-5 (Zwei Ig domain protein zig-5): WBPaper00005064 | enriched, WBPaper00061340; WBPaper00065841

Genes expressed here: WBPaper00024994 (4):
- cank-26 (Cilia- and flagella-associated protein 157)
- dyf-11 (TRAF3-interacting protein 1)
- nphp-4 (uncharacterized protein)
- clc-6 (Clc-like protein)

Genes expressed here: WBPaper00024994 | enriched, WBPaper00061340 (5):
- nphp-1 (Nephrocystin-1-like protein)
- K07C11.10 (BBSome-interacting protein 1)
- Y55D5A.1 (Mediator complex subunit 8)
- jbts-14 (Transmembrane protein 237 homolog)
- R102.2 (DUF4440 domain-containing protein)

Genes expressed here: WBPaper00053510 (23):
- srn-1 (G protein-coupled receptor)
- srh-142 (Serpentine Receptor, class H)
- srw-108 (G_PROTEIN_RECEP_F1_2 domain-containing protein)
- srv-8 (Serpentine Receptor, class V)
- srx-14 (7TM GPCR serpentine receptor class x (Srx) domain-containing protein)
- srb-5 (Serpentine receptor class beta-5)
- sru-8 (Serpentine Receptor, class U)
- srv-27 (G-protein coupled receptors family 1 profile domain-containing protein)
- srr-7 (Gustatory receptor)
- srab-13 (Serpentine Receptor, class AB (Class A-like))
- srab-7 (G protein-coupled receptor;Serpentine Receptor, class AB (Class A-like))
- srsx-38 (G-protein coupled receptors family 1 profile domain-containing protein)
- sri-26 (Serpentine Receptor, class I)
- srh-62 (Serpentine Receptor, class H)
- sri-39 (Serpentine Receptor, class I)
- sri-5 (Serpentine Receptor, class H;Serpentine Receptor, class T)
- srsx-5 (G-protein coupled receptors family 1 profile domain-containing protein)
- srx-4 (G-protein coupled receptors family 1 profile domain-containing protein)
- sri-36 (Serpentine Receptor, class I)
- srab-8 (Serpentine Receptor, class AB (Class A-like))
- sru-1 (Serpentine Receptor, class U)
- srh-71 (Serpentine Receptor, class H)
- srh-269 (Serpentine Receptor, class H)

Genes expressed here: WBPaper00053510 | enriched, WBPaper00065841 (4):
srab-3, srv-34, srv-5, str-261

Genes expressed here: WBPaper00060123 (14):
- ceh-100 (Homeobox domain-containing protein)
- ceh-21 (Homeobox protein ceh-21)
- ceh-30 (Homeobox protein ceh-30)
- ceh-38 (Homeobox protein ceh-38;One cut domain family member)
- ceh-39 (Homeobox protein ceh-39)
- ceh-41 (Homeobox domain-containing protein)
- ceh-44 (Homeobox protein cut-like ceh-44)
- ceh-48 (One cut domain family member)
- ceh-58 (Homeobox domain-containing protein)
- ceh-74 (Homeobox domain-containing protein)
- ceh-82 (Homeobox domain-containing protein)
- ceh-88 (Homeobox domain-containing protein)
- ceh-89 (Homeodomain-only protein)
- vab-3 (Paired box protein 6 homolog)

Genes expressed here: enriched, WBPaper00061340 (213):
Y106G6H.13, srbc-43, T23F2.3, nhr-272, sbt-1, apt-9, nhr-51, osm-1, fbxb-115, cutl-7, sox-4, C03C10.5, bbs-9, fbxc-53, hot-4, tctn-1, tmem-17, F46H5.5, irld-2, F19G12.3, wdr-54, nssp-38, srh-72, C56E10.3, srh-67,
Y53G8AL.1, C36C9.5, dmd-6, nhr-52, gasr-8, sipa-1, K02E10.7, F44G4.7, Y26D4A.5, nlp-16, C51E3.10, ifta-2, tmem-107, cfap-20, npr-6, F13E6.2, K01A12.2, F55A4.3, hsp-16.41, cert-1, F16C3.2, nhr-63, F16C3.3, C23G10.10, ZK287.1,
H10D18.1, cyp-33C4, Y37D8A.6, nhr-15, cyp-33C8, Y37E11AL.1, srv-2, che-2, rab-28, rpi-1, xbx-1, F19G12.11, F14B6.2, nhr-283, fbxc-20, K04F10.2, srbc-83, ptb-1, nhr-50, F38A5.8, Y38H6C.24, F10D7.4, arl-13, cfap-36, nhr-281,
T06C12.12, Y102A11A.9, bbs-8, nssp-58, T05G5.5, npr-18, aqp-12, Y17D7B.10, C16C10.9, Y53G8AM.4, mks-3, F14D7.12, C44B11.1, hsp-90, H04J21.1, srg-7, F09E5.12, F58B4.6, bbs-4, ccep-290, F49D11.2, nhr-139, C10A4.4, mksr-2, ift-74,
T02G5.3, F59B10.2, ZC132.11, ptp-8, cmk-1, T13C2.7, twk-13, sym-3, odr-2, arl-3, T10B5.4, uba-1, T19D2.3, Y47G6A.32, nhr-258, gpc-1, cla-1, mks-2, snt-3, dyf-13, srbc-8, T06G6.3, C27A2.8, B0361.4, che-11,
T05C12.8, gpa-1, odr-3, F38B7.10, ift-20, K11C4.2, srt-69, Y22D7AL.16, osm-5, ZC13.2, frpr-10, bbs-5, nhr-230, C42D8.9, clec-103, Y51H7BR.8, C54G6.2, cls-1, glb-25, wdr-60, kcnl-2, nhr-163, daf-10, F47G4.5, F18E9.1,
hsp-16.20, snt-5, srab-26, mks-1, nhr-140, fbxa-81, C10E2.5, che-13, nhr-183, mksr-1, srr-4, pghm-1, bbs-2, dyf-18, rgs-2, sre-7, ceph-41, ace-2, del-3, xbx-4, F59A7.14, klp-13, flp-27, R07E5.17, F58F9.1,
R01H2.8, fbxb-114, F48E3.9, C48B4.3, fbxa-24, F35C11.4, ZK856.14, dyf-7, C35E7.11, nhr-45, ift-139, cdkl-1, E02A10.3, dyf-6, sphr-1, C43H6.6, anoh-1, F38E11.6, srd-50, T21D9.2, Y26D4A.17, nhr-213, msp-45, dyf-1, dylt-2,
C33A12.3, R10H10.4, K01A12.4, C35E7.2, tmem-231, bbs-1, osm-12, gst-40, mks-6, F53G12.4, F01E11.3, C05C12.5, ZK792.7

Genes expressed here: enriched, WBPaper00061340; WBPaper00065841 (49):
- lgc-20 (Neurotransmitter-gated ion-channel ligand-binding domain-containing protein)
- scd-2 (ALK tyrosine kinase receptor homolog scd-2)
- cgt-1 (Ceramide glucosyltransferase 1)
- nssp-63 (CC domain-containing protein;UPAR/Ly6 domain-containing protein)
- B0222.1 (CX domain-containing protein)
- zchc-1A (Zinc finger C2HC domain-containing protein zchc-1A)
- nssp-85 (Protein quiver)
- F38B2.2 (uncharacterized protein)
- dyf-5 (Serine/threonine-protein kinase dyf-5)
- sri-47 (Serpentine Receptor, class T)
- R02F11.2 (CX domain-containing protein)
- nssp-83 (Neuropeptide-Like Protein)
- srab-18 (Serpentine Receptor, class AB (Class A-like))
- dhhc-11 (Palmitoyltransferase)
- srh-50 (Serpentine Receptor, class H)
- ttc-39B (Tetratricopeptide repeat protein ttc-39B)
- nlp-79 (Neuropeptide-Like Protein)
- Y23B4A.1 (uncharacterized protein)
- nlp-61 (Neuropeptide-Like Protein)
- ZK813.5 (G-protein coupled receptors family 1 profile domain-containing protein)
- srbc-60 (Serpentine Receptor, class BC (Class B-like))
- nekl-1 (non-specific serine/threonine protein kinase)
- srh-68 (Serpentine Receptor, class H)
- dyf-19 (Fas-binding factor 1 C-terminal domain-containing protein)
- xbx-3 (X-BoX promoter element regulated)
- C31H2.3 (uncharacterized protein)
- F10E9.1 (uncharacterized protein)
- rgs-7 (C2 domain-containing protein;RGS domain-containing protein;Regulator of G-protein signaling rgs-7)
- ceh-57 (Homeobox domain-containing protein)
- nekl-4 (Serine/threonine-protein kinase D1044.8)
- srg-6 (Serpentine receptor class gamma-6)
- F36F2.8 (EB domain-containing protein)
- srbc-51 (Serpentine Receptor, class BC (Class B-like))
- nhr-166 (Nuclear Hormone Receptor family)
- gpa-18 (G Protein, Alpha subunit)
- sru-3 (Serpentine Receptor, class U)
- srd-54 (Serpentine Receptor, class D (Delta))
- C30H6.12 (BESS domain-containing protein)
- nhr-158 (Nuclear Hormone Receptor family)
- C17H11.1 (G-protein coupled receptors family 1 profile domain-containing protein)
- srh-44 (Serpentine Receptor, class H)
- nhr-214 (Nuclear Hormone Receptor family)
- C01G12.7 (G_PROTEIN_RECEP_F1_2 domain-containing protein)
- Y66D12A.30 (Transposase)
- sri-48 (Serpentine Receptor, class T)
- Y113G7B.11 (Activin_recp domain-containing protein)
- ZC190.6 (Serpentine receptor class gamma)
- srg-5 (Serpentine receptor class gamma-5)
- pax-2 (Paired box protein 2 homolog)

Genes expressed here: enriched, WBPaper00065841 (116):
srx-114, F41H8.2, tsp-5, srx-56, K09D9.3, ist-1, Y7A5A.6, F57C7.4, srv-24, srx-19, srg-10, F23D12.3, Y37F4.1, sra-3, str-93, srj-17, srsx-11, ZK418.2, nhr-157, tsp-6, F14F9.3, srh-240, srd-52, C08F11.13, R10F2.4,
nssp-61, ador-1, wht-3, linc-104, C53D6.11, nssp-42, srsx-10, srbc-72, C39B10.5, zig-3, srx-137, F38B7.11, nssp-22, nlp-40, str-182, dct-15, ttll-11, sqr-1, srh-61, ZK418.10, nlp-55, str-112, F27C1.11, ZC190.5, sri-2,
srg-27, F46A8.13, fbxa-136, ptrg-1, srh-76, F59D6.1, nep-26, srg-1, srh-10, B0294.1, srw-89, C13G3.1, srh-32, gcy-18, nssp-77, srd-53, rmd-5, che-12, C12D5.4, npr-36, srbc-58, T10G3.4, ins-14, nssp-55, W01A8.7,
F23D12.1, sre-14, F49E12.8, tsp-4, rdl-1, sri-20, F13H8.6, srj-18, F14D7.8, irld-11, R13H4.7, sto-1, nssp-16, ZK896.1, srd-7, srbc-71, R13H7.2, sri-56, M04D8.7, ntr-1, srbc-40, str-162, nlp-66, T01A4.9, droe-4,
srg-29, str-92, sru-2, F02D8.1, srh-37, sra-4, K04C2.7, gpa-2, ins-30, srbc-59, C02B8.3, tsp-20, srt-25, linc-56, C25E10.17, srh-49

Further genes annotated to more specific terms (3):
arrd-6 hda-4 pam-1
